cluster
Homo sapiens, Harmonizome dataset GeneRIF Biological Term Annotations

Set type: biological term
Association: gene-biological term associations from literature-supported statements describing functions of genes
Measurement: association by literature curation

Genes (468):
ABCA7, ABCB1, ABCC1, ABL1, ACO1, ACTR3, ADAD1, ADAMDEC1, ADGRG6, ADH1B, ADH1C, ADH4, ADH7, ADORA2A, ADRB2, AGO1, AKT1, ALK, ALKBH4, ANKK1, APC, APOA1, APOA4, APOA5, APOB,
APOBEC3G, APOC1, APOC2, APOC3, APOC4, APOE, APP, ARPC2, ARRB1, AS3MT, ATM, ATMIN, ATPAF1, AVPR2, BCAR1, BCL11A, BCL2, BCL2L11, BCR, BDNF, BFSP1, BLM, BLTP1, BMPR2, BOLA3,
BPIFB2, BPIFB6, BRAF, BRCA1, C1QA, C1QB, C1QBP, C1QC, C3, CA2, CARD14, CCL18, CCL4, CCL5, CCS, CD209, CD24, CD28, CD36, CD40LG, CD44, CD55, CD80, CD8A, CDK1,
CDKN1A, CDKN1B, CEL, CERK, CFTR, CGB3, CHRNA3, CHRNA5, CHRNB2, CHRNB4, CHURC1, CIAO1, CIAO2A, CIAO2B, CIAO3, CIAPIN1, CISD1, CLASP2, CLN3, CLOCK, COL10A1, COL25A1, COMP, COX17, COX17P1,
CP, CR2, CRP, CRYGD, CSF3R, CXCL12, CXCR2, CXCR4, CYP1A1, CYP1A2, CYP21A2, CYP2C9, CYP3A4, CYP3A5, DCN, DEFB103A, DEFB104A, DEFB107A, DEFB108C, DGCR8, DHRS4, DICER1, DIO3, DLEU1, DLEU2,
DLK1, DLX3, DLX4, DNAH5, DNMT3B, DRD2, DRD4, DROSHA, DYSF, E2F1, E2F2, E2F3, EGF, EGFR, EIF5A, ELANE, ELN, EP300, EPCAM, ERBB2, EZR, F10, F2R, F2RL3, F8,
FADS1, FADS2, FBXW11, FCER2, FCGRT, FDX1, FDX2, FDXR, FGF2, FGFR1, FLT1, FLT3, FOS, FOXE3, FOXF1, FSHR, FST, FTL, FXN, GABRA2, GABRG1, GABRG2, GATA2, GATA3, GBA1,
GCH1, GH1, GHSR, GJA3, GLI1, GLIPR1, GLRA1, GLRX2, GNAS, GNB3, GOLM1, GPHN, GPR39, GRIN2B, GRK1, GSK3B, GSTM1, GSTM3, GYS1, H1-3, H4C1, HBA1, HBA2, HBB, HBE1,
HCG22, HCRTR2, HDAC9, HIF1A, HK2, HLA-DRA, HNF4A, HOTAIRM1, HOXA10, HOXA11, HOXA9, HOXA@, HOXD10, HPFH2, IBA57, ICAM1, IFNL3, IGF1, IGF2, IGKV@, IGLV@, IL12A, IL12B, IL13, IL1A,
IL1B, IL1RN, IL2, IL21, IL36RN, IL6, INHBA, INS, IQGAP2, IRF3, IRS1, ISCA1, ISCA2, ISCU, ITGA2B, ITGAL, ITGB3, ITGB7, JAK2, KCNK9, KIR2DL5A, KIT, KRAS, LCE2B, LCE3D,
LCE6A, LEP, LEPR, LPA, LPAL2, LRRK2, LTA, MADD, MAGI2, MAP2, MAP3K3, MAPK14, MBOAT7, MDC1, MEG3, MEG8, MET, MICA, MIR1-1, MIR106A, MIR106B, MIR125B1, MIR133A2, MIR134, MIR141,
MIR143, MIR145, MIR155, MIR15A, MIR16-1, MIR17, MIR17HG, MIR182, MIR183, MIR193B, MIR195, MIR199A2, MIR19A, MIR200A, MIR200B, MIR200C, MIR20A, MIR210, MIR214, MIR221, MIR222, MIR23A, MIR23B, MIR24-1, MIR24-2,
MIR25, MIR27A, MIR29A, MIR302A, MIR363, MIR365A, MIR365B, MIR367, MIR376A1, MIR424, MIR429, MIR487B, MIR497, MIR503, MIR655, MIR92A1, MIR93, MIR96, MIR99A, MIRLET7C, MITF, MKI67, MMP11, MMS19, MS4A4E,
MS4A6A, MT3, MTF1, MTHFR, MUSK, MYB, MYBPC3, MYC, MYO7A, NANOG, NAP1L4, NCAM1, NCF1, NCOA1, NCR2, NDUFS5, NEUROD1, NEWENTRY, NF1, NFKB1, NFS1, NFU1, NKX2-1, NKX2-8, NLGN1,
NOS1, NOS2, NOS3, NPR2, NR1H3, NR1H4, NRG1, NTSR2, NUP214, NUP98, OSBPL5, PACS1, PACS2, PDHX, PECAM1, PER2, PEX6, PGR, PICALM, PIK3CA, PLA2G4A, PLCG1, PLD2, PML, POLG,
PON1, PPA1, PPARGC1A, PPP1CB, PRIM2, PRKCQ, PRKDC, PRKN, PRMT1, PRSS22, PSAP, PTHLH, PYCARD, REST, RET, RHCE, RHD, RHO, RPS3, RSAD2, RTL1, RYR1, SCN2A, SCN3A, SEC23IP,
SELE, SELL, SELP, SERPINA1, SERPINE1, SET, SETDB1, SF1, SHH, SI, SIRPA, SLC22A3, SLC25A39, SLC25A5, SLC6A4, SLC6A5, SLC9A3, SLC9B2, SMAD7, SNAI1, SNAP25, SNORD115-1, SNORD116-19, SOD1, SON,
SORL1, SPANXB1, SPI1, SQSTM1, STAT1, STAT2, STAT3, STX1A, SUMO2, SYNE1, TET2, TFAM, TFPI2, TGFB1, TH, THBS1, TLR1, TLR10, TLR2, TLR6, TNF, TOP2A, TP53, TPH2, TREM1,
TREM2, TREML3P, TRIB3, TRNT1, TSHR, TTC12, TTYH1, TWIST1, U2AF1, UBQLN3, UCP2, UCP3, UTRN, VCAM1, VHL, VWF, ZEB1, ZNF674
